# mag

Organism: Homo sapiens
Source: Harmonizome dataset GeneRIF Biological Term Annotations
Set type: biological term
Association: gene-biological term associations from literature-supported statements describing functions of genes
Measurement: association by literature curation

myelin associated glycoprotein. The protein encoded by this gene is a type I membrane protein and member of the immunoglobulin superfamily. It is thought to be involved in the process of myelination. It is a lectin that binds to sialylated glycoconjugates and mediates certain myelin-neuron cell-cell interactions. Three alternatively spliced transcripts encoding different isoforms have been described for this gene. [provided by RefSeq, Nov 2010] (NCBI Entrez Gene Database, 4099)

Genes (9):
- ABHD12 (abhydrolase domain containing 12, lysophospholipase)
- ABHD6 (abhydrolase domain containing 6, acylglycerol lipase)
- CNP (2',3'-cyclic nucleotide 3' phosphodiesterase)
- MAG (myelin associated glycoprotein)
- MBP (myelin basic protein)
- MUC1 (mucin 1, cell surface associated)
- NGFR (nerve growth factor receptor)
- RNF10 (ring finger protein 10)
- RTN4R (reticulon 4 receptor)
